microRNA set: Glycerophospholipid catabolism
Species: Homo sapiens
Database: miEAA, miRPathDB Reactome mature

microRNAs (4):
- hsa-miR-214-3p
- hsa-miR-450a-2-3p
- hsa-miR-4666a-5p
- hsa-miR-6889-3p
